# leaf senescence

Organism: Arabidopsis thaliana
Source: Gene Ontology annotations
Aspect: biological process
Evidence codes: IBA biological aspect of ancestor; IDA direct assay; IEA electronic annotation; IEP expression pattern; IGI genetic interaction; IMP mutant phenotype; ISS sequence or structural similarity; TAS traceable author statement

The last stage of leaf development during which programmed degradation of macromolecules and nutrient recycling take place.

Genes annotated directly (121):
- AGL42 (AGAMOUS-like 42): acts upstream of or within, IMP PMID:21689171
- ALD1 (AGD2-like defense response protein 1): involved in, IMP PMID:21530897
- ALPHA DOX2 (alpha dioxygenase): acts upstream of or within, IEP PMID:19759339
- APG5 (autophagy protein Apg5 family): acts upstream of or within, IMP PMID:16040659; IMP PMID:19773385
- APG7 (ThiF family protein): acts upstream of or within, TAS PMID:15743448; IMP PMID:16040659
- ARF1: acts upstream of, IMP PMID:32446355 | acts upstream of or within, IGI with ARF2 PMID:16176952 | involved in, IBA
- ARF2 (auxin response factor 2): acts upstream of or within, IMP PMID:16176952 | involved in, IBA
- ASP3 (aspartate aminotransferase 3): acts upstream of or within, IEP PMID:11230571
- AT1G01230 (ORMDL family protein): acts upstream of or within, IGI with AT5G42000 PMID:27923879
- AT1G11700 (senescence regulator (Protein of unknown function, DUF584)): involved in, IEP PMID:20238146; IBA; IEA
- AT1G25320 (Leucine-rich repeat protein kinase family protein): involved in, IEP PMID:37351601
- AT1G29640 (senescence regulator (Protein of unknown function, DUF584)): involved in, IEP PMID:20238146; IBA; IEA
- AT1G31040 (PLATZ transcription factor family protein): acts upstream of or within, IMP PMID:29949656
- AT1G61930 (senescence regulator (Protein of unknown function, DUF584)): involved in, IEP PMID:20238146; IBA; IEA
- AT1G64360 (uncharacterized protein): acts upstream of or within, IEP PMID:27462324
- AT1G66330 (senescence-associated family protein): acts upstream of or within, IMP PMID:21940719 | involved in, IEA; IBA
- AT2G25625 (histone deacetylase-like protein): involved in, IEP PMID:25538186
- AT2G28400 (senescence regulator (Protein of unknown function, DUF584)): involved in, IEP PMID:20238146; IEA
- AT2G31690 (alpha/beta-Hydrolases superfamily protein): acts upstream of or within, IMP PMID:17259290
- AT2G34340 (senescence regulator (Protein of unknown function, DUF584)): involved in, IBA; IEA
- AT2G41060 (RNA-binding (RRM/RBD/RNP motifs) family protein): acts upstream of or within, IMP PMID:18705666 | involved in, IEA
- AT2G44300 (Bifunctional inhibitor/lipid-transfer protein/seed storage 2S albumin superfamily protein): involved in, IEP PMID:16299172
- AT3G14067 (Subtilase family protein): acts upstream of or within, IEP PMID:25371504
- AT3G15010 (RNA-binding (RRM/RBD/RNP motifs) family protein): acts upstream of or within, IMP PMID:18705666
- AT3G15040 (senescence regulator (Protein of unknown function, DUF584)): involved in, IEP PMID:20238146; IBA; IEA
- AT3G27110 (Peptidase family M48 family protein): involved in, IEP PMID:28534654
- AT3G60800 (DHHC-type zinc finger family protein): acts upstream of or within, IGI with AT4G22750 PMID:26160582; IMP PMID:26537563
- AT3G62080 (SNF7 family protein): acts upstream of or within, ISS PMID:27497741
- AT4G10500 (2-oxoglutarate (2OG) and Fe(II)-dependent oxygenase superfamily protein): involved in, IEP PMID:23959884; IMP PMID:23959884
- AT4G22750 (DHHC-type zinc finger protein): acts upstream of or within, IGI with AT3G60800 PMID:26160582
- AT4G30790 (autophagy-like protein): involved in, IMP PMID:24563201
- AT5G08560 (transducin family protein / WD-40 repeat family protein): acts upstream of or within, IDA PMID:31203893
- AT5G16470 (zinc finger (C2H2 type) family protein): involved in, IEP PMID:24151292
- AT5G19700 (MATE efflux family protein): acts upstream of or within, IMP PMID:27233612
- AT5G39520 (hypothetical protein (DUF1997)): acts upstream of or within, IMP PMID:31773253
- AT5G42000 (ORMDL family protein): acts upstream of or within, IGI with AT1G01230 PMID:27923879
- AT5G45630 (senescence regulator (Protein of unknown function, DUF584)): involved in, IEP PMID:20238146; IBA; IEA
- AT5G47390 (myb-like transcription factor family protein): involved in, IMP PMID:25920996
- ATAF2 (NAC (No Apical Meristem) domain transcriptional regulator superfamily protein): involved in, IMP PMID:26518251
- AtATG18a (Transducin/WD40 repeat-like superfamily protein): acts upstream of or within, IMP PMID:15860012
- ATB' GAMMA (Protein phosphatase 2A regulatory B subunit family protein): acts upstream of or within, IMP PMID:21571669
- ATCES1 (Alkaline phytoceramidase (aPHC)): acts upstream of or within, IMP PMID:29341143
- ATE1: acts upstream of or within, IMP PMID:12366806
- ATG2: acts upstream of or within, IMP PMID:19773385 | involved in, IMP PMID:19773385
- ATH13 (ABC2 homolog 13): involved in, IEP PMID:18390807
- AtS40-3 (AtS40-3): acts upstream of or within, IMP PMID:20238146 | involved in, IEP PMID:20238146; IBA; IEA
- BFN1 (bifunctional nuclease i): involved in, IEP PMID:10631260; IEP PMID:18603613
- CCX4 (cation calcium exchanger 4): acts upstream of or within, IGI with CAX7 PMID:27986916
- CHI (chitinase): involved in, IEP PMID:12947053
- COR15A (cold-regulated 15a): acts upstream of or within, IMP PMID:21673078
- COR15B (cold regulated 15b): acts upstream of or within, IMP PMID:21673078
- CPR5 (CPR5 protein): acts upstream of or within, IMP PMID:11846876 | involved in, IEA; IBA
- CRK3: involved in, IEP PMID:16472779
- DML3 (demeter-like protein 3): acts upstream of or within, IMP
- DMR6 (2-oxoglutarate (2OG) and Fe(II)-dependent oxygenase superfamily protein): acts upstream of or within, IMP PMID:28899963
- EIN2 (NRAMP metal ion transporter family protein): acts upstream of or within, IMP PMID:19229035
- ESC (Putative AT-hook DNA-binding family protein): acts upstream of or within, IMP PMID:17971039
- ESP: acts upstream of or within, IMP PMID:17369373
- GAMMA-VPE (gamma vacuolar processing enzyme): involved in, IEP PMID:10417725
- GSL05 (glucan synthase-like 5): acts upstream of or within, IMP PMID:20023151
- GSR 1 (uncharacterized protein): involved in, IEP PMID:16472779
- HAI1 (PP2C protein (Clade A protein phosphatases type 2C)): acts upstream of or within, IMP PMID:22007837
- HK3 (histidine kinase 3): acts upstream of or within, IMP PMID:16407152
- KIN10 (SNF1 kinase homolog 10): acts upstream of or within, IMP PMID:17671505
- LAP2 (Cytosol aminopeptidase family protein): acts upstream of or within, IMP PMID:21569035
- LARP1b (winged-helix DNA-binding transcription factor family protein): acts upstream of or within, IMP PMID:22965746
- LARP1c (winged-helix DNA-binding transcription factor family protein): acts upstream of or within, IMP PMID:22965746
- LTI65 (CAP160 protein): acts upstream of or within, IMP PMID:21673078
- LTI78 (low-temperature-responsive protein 78 (LTI78) / desiccation-responsive protein 29A (RD29A)): acts upstream of or within, IMP PMID:21673078
- MAP18 (microtubule-associated protein 18): acts upstream of or within, IEP PMID:20966154
- MES16 (methyl esterase 16): involved in, ISS PMID:16384908
- MKK9 (MAP kinase kinase 9): involved in, IMP PMID:19251906
- MLO12 (Seven transmembrane MLO family protein): acts upstream of or within, IMP PMID:20023151
- MPK6 (MAP kinase 6): involved in, IMP PMID:19251906
- MSL10 (mechanosensitive channel of small conductance-like 10): acts upstream of or within, IMP PMID:25052715
- NAC017 (NAC domain containing protein 17): acts upstream of or within, IMP PMID:30872424
- NAC042 (NAC domain containing protein 42): acts upstream of or within, IMP PMID:22345491
- NAC053 (NAC domain containing protein 53): acts upstream of or within, IMP PMID:22313226
- NAC083 (NAC domain containing protein 83): acts upstream of or within, IMP PMID:21673078
- NAC3 (NAC domain containing protein 3): acts upstream of or within, IMP PMID:21303842
- NAC6 (NAC domain containing protein 6): acts upstream of or within, IMP PMID:19229035; IEP PMID:20113437; IMP PMID:9351240
- NAP (NAC-like, activated by AP3/PI): acts upstream of or within, IMP PMID:16640597
- NEET (2 iron, 2 sulfur cluster binding protein): acts upstream of or within, IMP PMID:22562611
- NRT1.5 (nitrate transporter 1.5): acts upstream of or within, IMP PMID:26508776
- NUC (C2H2-like zinc finger protein): acts upstream of or within, IMP PMID:21265895
- OCT1 (organic cation/carnitine transporter1): acts upstream of or within, IEP PMID:22427974
- PAD4 (alpha/beta-Hydrolases superfamily protein): acts upstream of or within, IMP PMID:16299172
- PES1 (Esterase/lipase/thioesterase family protein): involved in, IEP PMID:28534654
- PSAT1 (phospholipid sterol acyl transferase 1): acts upstream of or within, IMP PMID:19923239
- PTF1 (plastid transcription factor 1): acts upstream of or within, IGI with TCP3, TCP10, PTF1, TCP4 PMID:28842549
- RCA (rubisco activase): acts upstream of or within, IMP PMID:21173027
- RIN13 (RPM1 interacting protein 13): acts upstream of, IMP PMID:32446355
- RLP41 (receptor like protein 41): involved in, IMP PMID:18434605; IMP PMID:19704533
- RPN10 (regulatory particle non-ATPase 10): acts upstream of or within, IMP PMID:12671091
- RR2 (response regulator 2): acts upstream of or within, IMP PMID:16407152 | involved in, IMP PMID:16407152
- RSH1 (RELA/SPOT homolog 1): acts upstream of or within, IMP PMID:26908759
- RSH3: acts upstream of or within, IMP PMID:26908759
- SAG12 (senescence-associated gene 12): involved in, IEP PMID:10579486
- SAG20 (senescence associated gene 20): involved in, IEP PMID:16603661; IEP PMID:9617813
- SAG21 (senescence-associated gene 21): involved in, IEP PMID:9617813
- SAG29 (senescence-associated gene 29): involved in, IEP PMID:10412905; IMP PMID:20963606; IEP PMID:25794936
- SARK (Leucine-rich repeat protein kinase family protein): acts upstream of or within, IMP PMID:22034630
- SAUL1 (senescence-associated E3 ubiquitin ligase 1): acts upstream of or within, IMP PMID:19309463
- SERK4 (somatic embryogenesis receptor-like kinase 4): acts upstream of or within, IGI with BAK1 PMID:20108170
- SR1: acts upstream of or within, IMP PMID:22345509
- SRG1 (senescence-related gene 1): acts upstream of or within, IEP PMID:8883383
- TCP10 (TCP domain protein 10): acts upstream of or within, IGI with TCP3, TCP10, PTF1, TCP4 PMID:28842549
- TCP17 (TCP domain protein 17): acts upstream of or within, IGI with TCP3, TCP10, PTF1, TCP4 PMID:28842549
- TCP3 (TEOSINTE BRANCHED 1, cycloidea and PCF transcription factor 3): acts upstream of or within, IGI with TCP3, TCP10, TCP10, PTF1 PMID:28842549
- TCP4 (TCP family transcription factor 4): acts upstream of or within, IGI with TCP3, TCP10, PTF1, TCP4 PMID:28842549
- TCP5 (TEOSINTE BRANCHED 1, cycloidea and PCF transcription factor 5): acts upstream of or within, IGI with TCP3, TCP10, TCP10, PTF1 PMID:28842549
- UBA2A (UBP1-associated protein 2A): acts upstream of or within, IMP PMID:18705666 | involved in, IEA
- UGT76B1 (UDP-Glycosyltransferase superfamily protein): acts upstream of or within, IMP PMID:22080599
- UPL5 (ubiquitin protein ligase 5): acts upstream of or within, IMP PMID:20409006
- URH2 (uridine-ribohydrolase 2): acts upstream of or within, IEP PMID:21235647
- WRKY22 (WRKY family transcription factor): acts upstream of or within, IMP PMID:21359674
- WRKY30 (WRKY DNA-binding protein 30): involved in, IEP PMID:22268143
- WRKY53 (WRKY family transcription factor): acts upstream of or within, IMP PMID:20409006
- WRKY70 (WRKY DNA-binding protein 70): involved in, IEP PMID:17310369; IMP PMID:17310369
- YLS7 (trichome birefringence-like protein (DUF828)): acts upstream of or within, IEP PMID:11230571
- YLS9 (Late embryogenesis abundant (LEA) hydroxyproline-rich glycoprotein family): acts upstream of or within, IMP PMID:14666423

Genes annotated directly: involved in, IEA (8):
- AT3G45210 (transcription initiation factor TFIID subunit (Protein of unknown function, DUF584))
- AT4G04630 (senescence regulator (Protein of unknown function, DUF584))
- AT4G21930 (senescence regulator (Protein of unknown function, DUF584))
- AT4G21970 (senescence regulator (Protein of unknown function, DUF584))
- AT4G26950 (senescence regulator (Protein of unknown function, DUF584))
- AT5G03230 (senescence regulator (Protein of unknown function, DUF584))
- AT5G60680 (transcription initiation factor TFIID subunit (Protein of unknown function, DUF584))
- MED32 (mediator of RNA polymerase II transcription subunit-like protein)

Shown not to apply (2):
- HK2 (histidine kinase 2): involved in, IMP PMID:16407152
- WOL (CHASE domain containing histidine kinase protein): involved in, IMP PMID:16407152

Identifier: GO:0010150
Parent terms: is a plant organ senescence; part of leaf development
